Set: MP_ABNORMAL_FACIAL_MOTOR_NUCLEUS_MORPHOLOGY
Species: Mus musculus
Database: MSigDB 2026.2.Mm, Mammalian Phenotype Ontology
Description: any structural anomaly of the group of motor neurons residing in the pons that innervate the muscles of facial expression
Exact source: MP:0000909

Members (14):
Clcf1 Nrp1 Casp2 Nmnat2 Vegfa Ntrk2 Cntfr Bax Hoxb2 Hoxb1 Hoxa2 Phox2b Hoxa1 Bcl2
